GO term: urate catabolic process
Species: Aspergillus nidulans FGSC A4
Database: Gene Ontology annotations
Description: The chemical reactions and pathways resulting in the breakdown of urate, the anion of uric acid, 2,6,8-trioxypurine.
Identifier: GO:0019628
Synonyms: urate breakdown; urate catabolism; urate degradation; uric acid catabolic process
Parent terms: is a small molecule catabolic process; is a urate metabolic process; is a purine-containing compound catabolic process
Aspect: biological process
Evidence codes: IBA biological aspect of ancestor; IEA electronic annotation

Genes annotated directly (1):
- uaZ: involved in, IBA; IEA
